microRNA set: Cdc42se1
Species: Mus musculus
Database: miEAA, miRTarBase mature

microRNAs (1):
- mmu-miR-541-5p
